GO term: N6-(1,2-dicarboxyethyl)AMP AMP-lyase (fumarate-forming) activity
Species: Schizosaccharomyces pombe
Database: Gene Ontology annotations
Description: Catalysis of the reaction: N6-(1,2-dicarboxyethyl)AMP = fumarate + AMP.
Identifier: GO:0004018
Parent terms: is a amidine-lyase activity
Aspect: molecular function
Evidence codes: IBA biological aspect of ancestor; IDA direct assay; IEA electronic annotation

Genes annotated directly (1):
- ade8 (adenylosuccinate lyase Ade8): enables, IDA PMID:8346915; IEA; IBA
